Organism: Homo sapiens
Source: Harmonizome dataset Sanger Dependency Map Cancer Cell Line Proteomics
Set type: cell line
Association: gene-cell line associations by differential expression of genes across cell lines
Measurement: protein expression by mass spectrometry

Higher abundance (98):
- ACACA (acetyl-CoA carboxylase alpha)
- ACBD5 (acyl-CoA binding domain containing 5)
- ADAR (adenosine deaminase RNA specific)
- AGTRAP (angiotensin II receptor associated protein)
- AKR1C2 (aldo-keto reductase family 1 member C2)
- ALDH3A2 (aldehyde dehydrogenase 3 family member A2)
- ALDH3B1 (aldehyde dehydrogenase 3 family member B1)
- ATP2A2 (ATPase sarcoplasmic/endoplasmic reticulum Ca2+ transporting 2)
- B4GALT5 (beta-1,4-galactosyltransferase 5)
- BCAR1 (BCAR1 scaffold protein, Cas family member)
- BLVRB (biliverdin reductase B)
- C11orf98 (chromosome 11 open reading frame 98)
- C19orf53 (chromosome 19 open reading frame 53)
- CCDC51 (coiled-coil domain containing 51)
- CERS2 (ceramide synthase 2)
- CLPP (caseinolytic mitochondrial matrix peptidase proteolytic subunit)
- CLPTM1L (CLPTM1 like)
- CMBL (carboxymethylenebutenolidase homolog)
- CNOT11 (CCR4-NOT transcription complex subunit 11)
- COL12A1 (collagen type XII alpha 1 chain)
- CPS1 (carbamoyl-phosphate synthase 1)
- DDX23 (DEAD-box helicase 23)
- DDX46 (DEAD-box helicase 46)
- DDX56 (DEAD-box helicase 56)
- DHCR7 (7-dehydrocholesterol reductase)
- ECH1 (enoyl-CoA hydratase 1)
- EFCAB5 (EF-hand calcium binding domain 5)
- EPPK1 (epiplakin 1)
- FDPS (farnesyl diphosphate synthase)
- FLAD1 (flavin adenine dinucleotide synthetase 1)
- FLJ31662
- FOXK1 (forkhead box K1)
- GET4 (guided entry of tail-anchored proteins factor 4)
- GFPT1 (glutamine--fructose-6-phosphate transaminase 1)
- GHDC (GH3 domain containing)
- GOLPH3 (golgi phosphoprotein 3)
- GPATCH4 (G-patch domain containing 4 (gene/pseudogene))
- HAX1 (HCLS1 associated protein X-1)
- HDGF (heparin binding growth factor)
- HTATIP2 (HIV-1 Tat interactive protein 2)
- IDI1 (isopentenyl-diphosphate delta isomerase 1)
- INTS3 (integrator complex subunit 3)
- KIF7 (kinesin family member 7)
- KRT20 (keratin 20)
- L1RE1
- LMO7 (LIM domain 7)
- LONP1 (lon peptidase 1, mitochondrial)
- LPGAT1 (lysophosphatidylglycerol acyltransferase 1)
- MYO18A (myosin XVIIIA)
- NADK2 (NAD kinase 2, mitochondrial)
- NAMPT (nicotinamide phosphoribosyltransferase)
- NOTCH4 (notch receptor 4)
- NQO2 (N-ribosyldihydronicotinamide:quinone dehydrogenase 2)
- NSUN2 (NOP2/Sun RNA methyltransferase 2)
- OGDH (oxoglutarate dehydrogenase)
- OGDHL (oxoglutarate dehydrogenase L)
- OR4E2 (olfactory receptor family 4 subfamily E member 2)
- OXCT1 (3-oxoacid CoA-transferase 1)
- OXLD1 (oxidoreductase like domain containing 1)
- PAIP1 (poly(A) binding protein interacting protein 1)
- PDCD6 (programmed cell death 6)
- PHF23 (PHD finger protein 23)
- PLIN2 (perilipin 2)
- POLR1G (RNA polymerase I subunit G)
- PRCC (proline rich mitotic checkpoint control factor)
- PRKAA1 (protein kinase AMP-activated catalytic subunit alpha 1)
- PRPF3 (pre-mRNA processing factor 3)
- PRPF4 (pre-mRNA splicing tri-snRNP complex factor PRPF4)
- PTER (phosphotriesterase related)
- PTGR1 (prostaglandin reductase 1)
- PYCR2 (pyrroline-5-carboxylate reductase 2)
- RAB6A (RAB6A, member RAS oncogene family)
- RNF20 (ring finger protein 20)
- RNF40 (ring finger protein 40)
- SCAMP3 (secretory carrier membrane protein 3)
- SDHA (succinate dehydrogenase complex flavoprotein subunit A)
- SF3B4 (splicing factor 3b subunit 4)
- SHC1 (SHC adaptor protein 1)
- SLC30A1 (solute carrier family 30 member 1)
- SLC7A5 (solute carrier family 7 member 5)
- SNX33 (sorting nexin 33)
- SPECC1 (sperm antigen with calponin homology and coiled-coil domains 1)
- SRXN1 (sulfiredoxin 1)
- SUPT4H1 (SPT4 homolog, DSIF elongation factor subunit)
- SUPT5H (SPT5 homolog, DSIF elongation factor subunit)
- SUPT6H (SPT6 homolog, histone chaperone and transcription elongation factor)
- SYNM (synemin)
- TDRKH (tudor and KH domain containing)
- TFRC (transferrin receptor)
- TPM3 (tropomyosin 3)
- TSPAN13 (tetraspanin 13)
- TTC27 (tetratricopeptide repeat domain 27)
- TTC33 (tetratricopeptide repeat domain 33)
- TXNRD1 (thioredoxin reductase 1)
- UBE2Q1 (ubiquitin conjugating enzyme E2 Q1)
- UGDH (UDP-glucose 6-dehydrogenase)
- URB2 (URB2 ribosome biogenesis homolog)
- ZFR (zinc finger RNA binding protein)

Lower abundance (96):
ACOT8, ADD1, AMPD2, ANO1, ASL, ATP13A1, BLMH, BOD1L1, C11orf16, CALCA, CAMSAP2, CDC40, CGNL1, CHMP6, CIRBP, CPNE1, DAZAP1, DDAH2, DICER1, EPB41L2, EPHA2, ETFA, F3, FKRP, FREM2,
GAK, GGA2, GLYCTK, GRHL2, HLA-C, HMGN3, HPSE, KIF16B, KIF23, KMO, LRRC1, LRRC27, LSM8, MBLAC2, MEF2B, MON2, MRGPRG-AS1, NDUFA12, NDUFA2, NDUFA5, NDUFA6, NDUFA7, NDUFB3, NDUFB7, NDUFC2,
NDUFS1, NDUFS2, NDUFS3, NDUFS4, NDUFS7, NDUFS8, NIPSNAP3A, NKX2-1, NUBP1, NXN, PEX19, PFN2, PHF2, PHF3, PHF8, PIN4, PLCD3, PM20D2, POLR1D, POLR3F, PPM1L, PROCR, RAB32, RAC2, RAP2B,
REXO2, RGS19, RNF214, RP9, SETMAR, SHPK, SLC16A1, SLC75A1, SMC1B, SNX30, STBD1, TELO2, TFPI, TMEM167A, TRDN, TSPYL5, TXN2, UNK, VMA22, WDR11, WIZ

Set: NCI-H2110
cell line derived from Non-Small Cell Lung Carcinoma Metastasis (Cell Model Passports, SIDM00703)
Link: https://cellmodelpassports.sanger.ac.uk/passports/SIDM00703
